Organism: Homo sapiens
Source: Harmonizome dataset HMDB Metabolites of Enzymes
Set type: metabolite
Association: protein-metabolite associations by manual literature curation
Measurement: association by literature curation

Genes (34):
APOA1 APOA4 APOA5 APOB APOC3 APOE CD36 CEL CES1 CETP CPT1A CPT1B CPT2 DGAT1 DGAT2 LIPA LIPC LIPE LIPF LIPG LPL MGLL MOGAT1 MOGAT2 MOGAT3
MTTP P4HB PLB1 PNLIP PNLIPRP1 PNLIPRP2 PNPLA3 PNPLA4 SLC27A1

Gene list: TG(18:3(9Z,12Z,15Z)/18:0/20:5(5Z,8Z,11Z,14Z,17Z))
Link: http://www.hmdb.ca/metabolites/HMDB55172
